# congenital disorder of glycosylation Ic

Organism: Drosophila melanogaster
Source: Alliance of Genome Resources disease annotations
Evidence codes: IEA electronic annotation

A congenital disorder of glycosylation I that is characterized by psychomotor retardation with delayed walking and speech, hypotonia, seizures, and sometimes protein-losing enteropathy and has material basis in homozygous or compound heterozygous mutation in the ALG6 gene on chromosome 1p31.

Associated genes (1):
- gny (garnysstan): implicated via orthology, IEA based on ALG6 (Hsa)

Identifier: DOID:0080555
Synonyms: ALG6-CONGENITAL DISORDER OF GLYCOSYLATION 1C; ALG6-RELATED CONDITION; carbohydrate-deficient glycoprotein syndrome type I, with deficient glycosylation of dolichol-linked oligosaccharide; carbohydrate-deficient glycoprotein syndrome type V; CDG1C; CDG Ic
Parent terms: is a congenital disorder of glycosylation type I; is a autosomal recessive disease
